Compound: PD082415
Species: Homo sapiens
Database: Probes & Drugs

Targets (12):
- PRKCA (protein kinase C alpha): biochemical pActivity 4.77
- PRKCB (protein kinase C beta): biochemical pActivity 4.77
- PRKCD (protein kinase C delta): biochemical pActivity 4.77
- PRKCE (protein kinase C epsilon): biochemical pActivity 4.77
- PRKCG (protein kinase C gamma): biochemical pActivity 4.77
- PRKCH (protein kinase C eta): biochemical pActivity 4.77
- PRKCI (protein kinase C iota): biochemical pActivity 4.77
- PRKCQ (protein kinase C theta): biochemical pActivity 4.77
- PRKCZ (protein kinase C zeta): biochemical pActivity 4.77
- PRKD1 (protein kinase D1): biochemical pActivity 4.77
- PRKD3 (protein kinase D3): biochemical pActivity 4.77
- TOP1 (DNA topoisomerase I): biochemical pActivity 7.58
